# negative regulation of ubiquitin-dependent protein catabolic process

Organism: Candida albicans SC5314
Source: Gene Ontology annotations
Aspect: biological process
Evidence codes: IBA biological aspect of ancestor

Any process that stops, prevents, or reduces the frequency, rate or extent of ubiquitin-dependent protein catabolic process.

Genes annotated directly (1):
- CAALFM_CR00110WA (uncharacterized protein): involved in, IBA

Further genes annotated to more specific terms (4):
- CAALFM_C400460CA (translocase)
- CAALFM_C109610WA (uncharacterized protein)
- CAALFM_C109910CA (uncharacterized protein)
- CDC28 (cyclin-dependent serine/threonine-protein kinase)

Identifier: GO:2000059
Parent terms: is a negative regulation of protein catabolic process; is a regulation of ubiquitin-dependent protein catabolic process
Regulates: negatively regulates ubiquitin-dependent protein catabolic process
Child terms with annotated genes: negative regulation of proteasomal ubiquitin-dependent protein catabolic process (4)
